Organism: Xenopus laevis
Source: Gene Ontology annotations
Aspect: biological process
Evidence codes: IEA electronic annotation; ISS sequence or structural similarity

Genes annotated directly (6):
- eif3g.S: acts upstream of or within, ISS; IEA
- eif3c.L: acts upstream of or within, IEA; ISS
- eif3b.L: acts upstream of or within, IEA; ISS
- eif4e1b.S: acts upstream of or within, IEA; ISS
- eif3k.L: acts upstream of or within, ISS; IEA
- eif3g.L: acts upstream of or within, ISS; IEA

Genes annotated directly: acts upstream of or within, IEA (28):
denr.L, denr.S, dhx29.L, eif1.L, eif1ad.L, eif1ax.S, eif1b.S, eif2a.L, eif2a.S, eif2b1.L, eif2b1.S, eif2d.S, eif2s2.L, eif2s2.S, eif3b.S, eif3c.S, eif3f.S, eif3k.S, eif4e.L, eif4e2.L, eif4e2.S, eif4e3.L, eif4e3.S, eif5.L, eif5.S,
eif6.L, eif6.S, mtif3.L

Genes annotated directly: acts upstream of or within, ISS (6):
- eif3e.L
- eif3i.L
- eif3d.S
- eif3e.S
- eif3h.S
- eif3l.L

Further genes annotated to more specific terms (13):
mcts1.L, slbp.L, eif3m.S, eif3m.L, mif4gd.S, eif3i.S, eif3l.S, eif3j.S, eif3j.L, eif3a.L, eif3h.L, eif3a.S, mcts1.S

GO term: translational initiation
The process preceding formation of the peptide bond between the first two amino acids of a protein. This includes the formation of a complex of the ribosome, mRNA or circRNA, and an initiation complex that contains the first aminoacyl-tRNA.
Identifier: GO:0006413
Synonyms: translation initiation
Parent terms: is a metabolic process; part of translation
Child terms with annotated genes: cytoplasmic translational initiation (31)
